# regulation of RNA splicing (GO:0043484)

Organism: Caenorhabditis elegans
Source: WormEnrichr library GO Biological Process AutoRIF Predicted zscore
Set type: genes predicted for the term from their co-expression with genes already linked to it

Genes (200):
abts-3, acy-2, aex-3, amt-3, anoh-2, arcp-1, B0198.3, bug-1, C03H5.6, C29H12.6, cab-1, cbp-1, ccb-1, cdh-1, cdka-1, ceh-24, ceh-44, cest-19, cfi-1, cha-1, che-12, che-3, ckk-1, ckr-2, cla-1,
clh-2, cls-3, cmk-1, cpna-5, ctbp-1, daf-19, daf-3, daf-37, daf-5, ddr-2, dgk-1, dgk-3, dgk-5, DH11.5, dip-2, dmsr-8, dop-5, dop-6, dpy-21, dyn-1, eat-4, egl-10, egl-2, exp-2, F10E7.9,
F28E10.1, F32B5.7, F54C8.6, F54C9.7, F54G2.1, fmi-1, fmil-1, frm-3, frm-8, gar-2, gbb-1, gbb-2, gfrl-1, glb-25, glc-3, gogo-1, gpa-7, gpb-1, gpr-158, grk-1, H10E21.5, hda-4, ida-1, ilcr-1, jac-1,
jip-1, jnk-1, K05F1.6, K09F5.6, kcnl-1, kcnl-3, kvs-3, lad-2, ldb-1, let-526, lgc-39, lgc-56, lin-14, lin-59, M02E1.1, M03C11.1, madd-2, madd-4, magi-1, mapk-15, marc-5, max-1, mfsd-6, mgl-3, mig-38,
miz-1, mpz-1, nca-2, ncx-4, nep-11, nhl-3, nlr-1, nrsn-1, nrx-1, olrn-1, pac-1, pag-3, pde-1, pde-3, pitp-1, plc-1, pll-1, plx-1, plx-2, pqn-41, prhg-1, ptl-1, ptp-1, ptp-3, qui-1,
R04E5.8, R10F2.5, rbf-1, rga-6, rgs-6, rimb-1, rpi-2, rpm-1, sad-1, sax-7, seb-3, set-16, shw-1, sipa-1, slo-1, sma-9, snn-1, spc-1, sul-2, syd-1, syg-1, T04C9.1, T13A10.2, T28D6.4, T28D6.5,
tag-180, tba-5, tbc-8, ten-1, tol-1, trk-1, trp-2, twk-2, twk-39, tyra-3, ubc-17, unc-10, unc-103, unc-104, unc-13, unc-14, unc-16, unc-18, unc-2, unc-26, unc-31, unc-33, unc-41, unc-44, unc-53,
unc-7, unc-70, unc-73, unc-77, unc-79, unc-80, unc-9, vab-1, W03G11.4, wdfy-3, Y106G6G.2, Y39G10AR.11, Y43F8C.3, Y50D7A.8, Y53F4B.12, Y54G2A.26, Y64G10A.7, Y73F8A.5, zag-1, zfh-2, zfp-1, ZK1307.7, ZK265.7, ZK287.1, zoo-1
